# syntaxin binding

Organism: Canis lupus familiaris
Source: Gene Ontology annotations
Aspect: molecular function
Evidence codes: IBA biological aspect of ancestor

Binding to a syntaxin, a SNAP receptor involved in the docking of vesicles.

Genes annotated directly: enables, IBA (10):
A0A8I3MYL0, A0A8I3S4Q3, SCFD1, SNAP23, SNAP29, STXBP4, STXBP5, VAMP8, VPS52, VPS54

Further genes annotated to more specific terms (4):
STXBP2 STXBP3 UNC13A UNC13C

Identifier: GO:0019905
Parent terms: is a SNARE binding
Child terms with annotated genes: syntaxin-1 binding (4); syntaxin-3 binding (1)
